Organism: Canis lupus familiaris
Source: Gene Ontology annotations
Aspect: biological process
Evidence codes: IBA biological aspect of ancestor; IEA electronic annotation

Genes annotated directly (2):
- ARHGAP44 (Rho GTPase activating protein 44): involved in, IEA
- GRIPAP1 (GRIP1 associated protein 1): involved in, IBA; IEA

GO term: regulation of neurotransmitter receptor transport, endosome to postsynaptic membrane
Any process that modulates the frequency, rate or extent of the directed movement of neurotransmitter receptor from the postsynaptic endosome to the postsynaptic membrane in transport vesicles.
Identifier: GO:0099152
Parent terms: is a regulation of biological quality; is a regulation of protein localization to synapse; is a regulation of receptor localization to synapse; is a regulation of endosome to plasma membrane protein transport
Regulates: regulates neurotransmitter receptor transport, endosome to postsynaptic membrane
